Relations of Homo sapiens PRELID3B in curated interaction databases, through Pathway Commons

PRELID3B interacts with C1QBP (BioGRID) [PMID 27499296]; ECH1 (BioGRID) [PMID 27499296]; ELAVL1 (BioGRID) [PMID 19322201]; HNF4A (BIND) [PMID 14988562]; HNRNPH1 (BioGRID) [PMID 26760575]; SPHKAP (BioGRID) [PMID 27499296]; TRIAP1 (IntAct/BioGRID) [PMID 27499296, 28514442, 30850607, 33961781].